# RYK (receptor like tyrosine kinase)

Organism: Homo sapiens
Source: KEA3, STRING library
Content: functional partners from STRING

Associated proteins (846):
RHOV, CNTN3, ANKHD1, EPHB4, KDR, APC, TINAG, ASB2, SEMA3F, RET, FRAS1, DVL3, DKK3, ZNF488, NCCRP1, LETM1, HACE1, NPM1, AKT1, FOSL1, RAPGEF5, IGHV3-15, SEMA4D, POU5F2, CTNNA1,
ROBO4, GDF5, SFRP1, GRAP2, PTPN5, RHOJ, CTTNBP2, CDKN2D, TEK, PCDH20, CRISPLD2, ASB18, FOXA1, NOS3, HERC5, SOCS3, ASB4, COPS7B, RTN4, ETF1, SNX9, LIN7B, ST13, ANKRD61, FZD8,
MAP4K5, CASK, TYRO3, EPHB2, DLG4, ABTB1, LMTK3, GAS6, USH1G, SRC, NFASC, EEA1, CDH1, EPB41L4A, CTF1, ANKAR, MAP2K1, SPRY2, RHOBTB2, NGFR, RHOF, FNDC1, EPHA5, DSG2, TCF7L1,
ADGRA3, CNTNAP5, MST1R, MERTK, CORIN, PRTG, DAAM1, BFSP2, MILR1, RHOH, CHL1, TMEM43, TAOK1, ANKRD36, PTK2B, ERBB3, NFAT5, HRAS, SEMA3B, LTBP1, MET, MPHOSPH8, A1BG-AS1, FNDC3A, EFNB1,
RAB6A, RALY, BARD1, MAPK10, ANKRD54, IGF1R, ANKRD18A, DIXDC1, FYN, GNGT2, MAPK3, RHOBTB1, PTK7, ANKMY2, ANKRD49, ROBO2, RAB6C, ANKFY1, RPL30, WASL, FGFR2, SPEF2, ASB1, IGDCC3, SEMA4B,
PROS1, MRPS31, FGFRL1, WNT9A, ANKRD24, NFKBID, GRIN2B, MAPK1, COPS7A, HGF, EPHA1, OCM2, TMEM108, NIPAL2, ANKRD55, WNT2, WNT1, CDC37, SEMA3D, FREM3, TLX3, EPHB3, ANKDD1B, FANK1, PRICKLE2,
IGHV3-43D, RORA, PDE11A, NLK, TONSL, INTS6, LRP6, TCF7L2, GPBP1, NOG, POU6F2, ANKRD50, FZD1, MASTL, WNT7B, KCNS3, GALNT10, NCR3LG1, RND2, UACA, EPHA4, ASB9, ANKRD20A2P, KRAS, ANKRD35,
PDIK1L, ASB7, TMEM50A, CMSS1, EYS, SLIT3, JUNB, SNX18, NCK1, MAP2K2, TCF7, NKPD1, DVL2, STYK1, MYRIP, ABL1, EGF, RHOD, EFEMP1, PRICKLE3, SNX25, ANKRD26, KANK2, OMG, LTK,
SHANK2, DDR1, ASB6, FRAT1, RAB11A, ANKRD7, KCNN2, PHKG2, POU3F2, POU4F3, NHLH1, ESR1, FZD2, YES1, SNAI1, LGR5, PMF1, SPRY3, RDH10, UCKL1, USH2A, SOX2, AXIN2, MAPK8, STAT1,
POU4F1, ANKRD30BL, SEMA6D, ANKRD10, SDHA, ARL13B, CARMIL1, LMTK2, WNT8A, CBLB, AIFM1, SLC35A3, WNT16, RGL3, FGFR3, POU2F3, SHC3, NRAS, FLT4, ANKLE1, ATOH1, TRIP12, CALM1, ARF6, RGL1,
GRAPL, LIMK2, CDC42, KHDRBS3, WLS, CD276, NFKBIE, EFNA3, RAC1, VEGFA, SUCLG2, MAD2L2, INSRR, FZD6, ENAH, ITM2A, ANKRD1, AQP8, EPHB6, RAPSN, NRG2, SMURF1, CNTN5, ANKRD46, PPP1R16B,
MIB2, AGA, SFRP2, WNT7A, EGFR, SFRP4, ANKRD52, PHPT1, MTCH1, VPS35, CSNK1G3, ANKRD28, ANKRD30B, AFDN, MAPK9, SEMA4C, CCDC186, NEURL1B, PPP1R12C, UCK1, PPP1R27, EPHB1, NDP, ARL6, SNAP29,
LGR4, RABGEF1, FGF20, EPHA3, ANKRA2, TMTC1, C9orf78, UBE3A, ASB12, MUSK, EPHA8, WNT6, INSR, PDGFRB, CCHCR1, GMFG, BCL3, EPHA2, WNT8B, SOSTDC1, SEMA3G, SLIT1, CYFIP1, CSNK1A1L, ABL2,
CASZ1, SNCAIP, SHC4, PYGO1, CREB5, FRZB, TLE1, RGMA, HSP90AA1, CSNK1E, TOPBP1, CDKN2C, FLNA, TAF8, PSKH2, CCDC144A, PTCH1, GSK3B, LRP5L, GNG8, JUND, EYA1, FOXE1, SORCS3, FEM1B,
TDP1, FRK, FGFR1, SYN1, ASB16, RRAS, LIN7A, EFNB2, POU2F1, PIKFYVE, ANKRD30A, TFRC, SEMA7A, CELSR2, ZNRF3, LIN7C, HECTD2, EPHA6, FAT4, JUN, NFATC2, FOXF1, PDGFA, LGR6, FZD4,
POU1F1, DKK1, PTPRR, ANKRD20A4P, RSPO3, NFATC3, GLI2, RND1, LCTL, PAX9, RAI14, ANKRD65, SHC2, POU3F3, PSME3, PTK2, EFNA4, DVL1, PTPRK, MIB1, LEF1, ANKRD27, RAB41, CSNK1A1, CNTN2,
GRB2, WNT9B, CCNG1, RAC2, KIT, APP, PSMD10, IGHV3-11, SEMA6A, MAP3K7, EFNA5, RRAS2, ASB5, CELSR1, CDKN2B, NOTCH1, DCC, WNT10A, AGRN, CALM3, ANKRD36C, AGK, SLF1, SMO, HSPG2,
PRKDC, ZFAND4, UNC5C, ANKRD29, LINS1, PCDHGA11, ANKRD20A1, ANKRD42, OSGEP, MAP4K3, SDK2, GFI1B, RRAD, GABPB1, STMN4, GRAP, LMCD1, PRKCG, TCF3, FZD7, SLC25A47, PLSCR2, NTF3, KALRN, MESD,
HERC3, CD44, ASH2L, NEURL1, LDB2, LDB1, TBC1D16, OCM, ASTE1, PTEN, KCNN1, BMP2, JAG2, FLT3, LDLR, MED23, KCNN3, DLL1, KREMEN1, SEMA3C, NYX, BMP3, FYB1, NKD1, ASB13,
RHOC, DACH1, NEO1, CDK1, APLP2, RAET1E, KIDINS220, SYP, TENM3, RAC3, POU5F1B, IFNAR1, RAB4A, RIPK4, CNTN4, TIE1, KANK1, ILK, FRS2, SPRY4, RHEB, VPS45, TBCE, CASKIN2, SH3D19,
NELL2, PCDH9, WDR64, WASF3, PPP1R16A, GOLGA1, ITM2C, SEMA6C, SLC25A29, STAT3, CDH17, NCKAP1, G3BP2, IPMK, LRRK1, BDNF, WNT11, CELSR3, TINAGL1, IHH, TMEM59, UNC5A, MAST2, JAG1, BCL9L,
HNF4A, NFKBIZ, SEMA3E, NTRK3, NFKB2, SOST, PCNA, RSPO2, VPS26A, NPEPPS, KANK4, LRRC3B, SHANK1, CBL, NRARP, FZD9, HSP90B1, INS, GART, NFKB1, RAB6B, SOX9, PDGFB, ERRFI1, MDK,
NOMO3, NRCAM, RBPMS, FNDC3B, RSPO1, CCN4, FGFR4, FLT1, ANKRD16, EFNB3, GAPDH, CNTN1, GFI1, WNT2B, AQP5, RHOU, SEMA4G, ITPKB, RNASEL, VANGL1, ROR2, MIPOL1, SERPINE1, PITPNM1, SEMA6B,
NFATC2IP, BMP4, GABPB2, PLCXD3, PTPN11, NFKBIA, TANC1, WNT5A, DSC2, ROBO1, EXT1, PICK1, ARL8B, CDHR1, NDRG3, TANC2, PON2, EFNA1, ANKS1B, WNT5B, ANKRD36B, ASB14, LRP4, SEMA4A, POU5F1,
ANKRD20A3P, ARRB1, GAPVD1, PPP1R12A, LRRC3C, WIF1, MYC, DKK2, ANKRD62, VRK2, SLC26A5, PPP1R12B, RHOB, EGFLAM, NCK2, CTNNB1, LONRF2, NTRK2, ZHX1, SLC25A21, RNF43, NFKBIB, AP3M2, ANKRD53, ANKRD18B,
POU3F1, KLF4, SOCS1, IGHV4-38-2, ITM2B, TMTC2, RNF17, EYA4, MTPN, GALNTL6, CCND1, NFATC1, ASB10, PCDH11X, RASAL1, TNKS2, JUP, WNT3A, PLCB4, PLCH1, PRICKLE1, BIRC5, SEMA5B, ADGRA2, SFRP5,
SHH, FEM1A, ANK3, ARL8A, TMED10, PTGS2, ZNF337, STXBP4, FZD10, NRG3, RHOA, HERC6, DCTD, RALGDS, ANKS6, ANKEF1, AXIN1, STK38, ANKRD22, SIAH2, DOK7, DHH, NRG1, YAP1, SEMA3A,
SHC1, KREMEN2, ASB3, SLIT2, CREB1, NRP1, CLEC14A, IGDCC4, VRK3, MAPK7, CDKN2A, NR2C2, ASB8, EPHA7, ALK, TIMM50, INVS, PLXNB1, EFNA2, UNC5B, LRP5, CDC37L1, VANGL2, SNAI2, MICA,
POU6F1, PUM1, ANKRD60, NTRK1, NGF, DDR2, ANGPT2, TRAP1, TNKS, JAK2, FZD5, ATF2, DSE, DCHS1, PTPRQ, ANKRD6, NRP2, ERBB2, VIM, ANKS1A, GSK3A, CBLC, TIAM1, WASF1, PYGO2,
NUDT12, ANK2, ANKRD23, ANKDD1A, WNT4, FAT3, DNM1, RHOT2, ETV6, ASB15, ANKRD44, IRS1, CNTN6, ANKRD66, CLPTM1, FZD3, PARP1, LRRC3, SOD3, ESPN, PLXNA3, ROBO3, WASF2, ANKRD63, FOXA2,
CASKIN1, ANKRD37, RAB4B, SEMA4F, ADAP2, PI4KA, NUP93, MSX1, DYNC1H1, BCL9, DSEL, SEMA5A, EPHA10, ANKS4B, DKK4, DCTN3, POU3F4, LRRK2, NOTUM, CDH5, ADAM10, PTPRF, SPRY1, KANK3, RHOG,
IRF6, MAP2K5, RGS7, FN1, ITSN1, ACTA2, RND3, DOC2B, PTPRS, ASZ1, FGF8, TRPA1, WNT10B, MYEF2, AXL, UCK2, FASLG, CNNM2, MARK2, ANKS3, ESPNL, POU4F2, CDH2, PORCN, WNT3,
FEM1C, AQP1, CAVIN2, TUFT1, CLTC, CNNM3, ANGPT1, ANKRD2, STK4, NALCN, DSC3, ANK1, ATP6V1G2, TP53, ROR1, NTN1, PCDH7, ABI1, SRPRB, FUBP1, PUM2, TRABD2A, FREM2, LETM2, ITIH2,
UBC, ASB11, RHO, RHOQ, RFXANK, POU2F2, HERC4, ANKRD39, NCAN, ANKRD9, CDON, TRIO, PIDD1, L1CAM, SATB2, TNFSF11, SYNRG, VPS13C, NSF, INHBB, ANKRD17
